# lin-13 (Zinc finger protein lin-13) (part 2 of 2)

Organism: Caenorhabditis elegans
Source: GTRD 18.06
Method: at least one ChIP-seq meta-cluster of the factor in the promoter, -1000 to +100 bp from the transcription start site

Bound genes, continued:
zip-1, puf-9, vps-60, jip-1, Y59C2A.4, ZK678.t5, F27C1.17, srh-104, C50A2.t2, clpp-1, ttc-7, gex-5, hsp-6, spex-2, F33A8.11, 21ur-4573, uri-1, T26C11.t1, 21ur-13550, citk-1, unc-11, K05C4.7, ccar-1, rpl-39, mir-54,
Y69A2AR.t3, ZK262.2, Y66D12A.27, F58A4.2, 21ur-15670, C26F1.13, gcy-33, dgk-4, F07A11.15, Y53H1C.5, cpg-23, T16G1.9, bre-1, tasp-1, cfim-1, xbp-1, R11.t2, C05H8.3, vbh-1, Y47H9A.4, F55B11.4, lido-7, his-67, 21ur-4887, T22A3.12,
21ur-7403, Y110A2AL.17, rga-2, C14F5.10, lotr-1, 21ur-12840, srh-250, pcrg-1, K07A1.t1, F55A11.1, F42H10.6, lsl-1, Y41D4B.28, 21ur-7319, C45H4.13, linc-60, mom-4, Y69H2.17, F55G7.t1, rsp-3, T27F6.6, Y38C1BA.1, spat-1, F47C8.5, sna-2,
Y39B6A.t8, Y39A1A.t1, R03D7.3, trip-4, sls-2.1, 21ur-59, let-858, dhs-8, smo-1, R04F11.5, Y75B12B.12, Y111B2A.29, mel-46, npp-20, cdl-1, F36D1.18, 21ur-12807, gly-9, 21ur-4621, epn-1, 21ur-844, Y39E4B.13, 21ur-3716, rbm-3.1, Y53H1C.11,
enu-3.3, 21ur-10916, spn-4, rpb-10, 21ur-779, 21ur-13200, rpl-23A.2, kin-20, T24G10.2, cyn-3, prel-3, Y65B4BL.6, C37A5.12, WBGene00195249, 21ur-15086, Y57A10B.9, Y54G2A.68, isy-1, 21ur-1727, dib-1, C28G1.t1, 21ur-14559, F21F12.2, Y111B2A.32, pab-1,
spr-2, F44E7.5, 21ur-6749, W10C8.4, famp-1, 21ur-13729, fcd-2, prp-40, gcy-18, pus-1, C08D8.6, cyc-1, maph-1.3, git-1, 21ur-10689, 21ur-3128, glod-4, thum-1, his-31, M163.13, 21ur-4983, Y52B11A.19, snu-13, C33E10.7, end-3,
Y39E4B.10, 21ur-13410, F02E8.4, C16B8.t2, K09A11.1, bath-36, Y82E9BR.30, xpa-1, 21ur-13371, pph-5, T20D4.13, C30E1.9, srt-50, 21ur-9894, rps-11, 21ur-2928, C16C2.7, cebp-1, fbxb-88, T07C4.3, F08G2.13, 21ur-9200, C51F7.4, srx-28, bre-4,
taf-10, wshc-2, ubh-4, Y43F8C.3, 21ur-11317, F38G1.t2, Y53G8B.t5, rac-3, C14C11.2, Y73F8A.1173, sec-15, tni-3, 21ur-8540, 21ur-13029, rps-12, rps-15, Y43F8B.2, 21ur-9042, F57A10.4, cdkr-3, pezo-1, 21ur-8976, Y39B6A.25, sft-1, bath-45,
T10B10.t2, Y57G11C.57, T07D10.t1, cit-1.1, spe-43, R07B7.2, ZK355.2, ndus-8, Y69A2AR.37, clec-260, irld-66, Y54G2A.45, lias-1, tat-4, K03B4.6, saps-1, 21ur-13429, best-13, spas-1, M163.15, rps-5, zip-3, 21ur-12096, Y57A10A.1, C54E10.t6,
C24F3.2, W04A8.6, smg-2, hlh-33, his-5, rab-39, 21ur-3867, gbf-1, 21ur-1635, Y57G7A.3, his-24, Y53C10A.t3, R07H5.16, sri-53, C23G10.7, lin-40, 21ur-1525, Y54G2A.t2, H06I04.11, ins-36, his-8, abcf-2, F13G11.145, mir-53, edg-1,
C43D7.19, Y116A8C.50, Y49F6B.15, syx-5, F53A3.1, lido-13, F27D4.7, eelo-1, mai-2, Y46E12A.11, gfrl-1, 21ur-6528, daf-16, W03B1.5, cyp-43A1, Y65A5A.25, klp-7, fbxc-23, 21ur-13837, oef-1, C04E7.t1, F10E7.12, cka-1, 21ur-10334, 21ur-5131,
rheb-1, imb-3, 21ur-6812, C53A5.18, Y48E1B.3, rpoa-2, Y73F8A.1162, pola-1, eef-1A.2, ttr-51, gskl-2, dhhc-7, C33G3.t2, Y41E3.459, dnj-14, aat-9, cox-5A, Y26G10.t3, F54D5.9, C54E10.11, W03D8.13, epg-8, 21ur-2264, Y106G6E.7, C18D4.8,
E04F6.6, zen-4, T27E9.2, grl-10, egl-21, F28C10.5, nhr-95, 21ur-2556, mtm-1, H08J11.t4, lst-6, Y43F8C.6, linc-163, gpr-1, ndx-6, sec-24.2, Y51H4A.19, 21ur-9710, hcp-4, dcaf-1, vha-14, pars-2, fbxa-94, 21ur-13224, 21ur-3019,
sec-16A.1, Y66D12A.16, C52G5.2, R05C11.4, C18E3.10, mdt-19, 21ur-865, C28G1.8, Y46G5A.t1, Y39B6A.t9, Y47H9C.14, ubc-25, ZK622.8, imb-2, rhr-2, cdd-2, T24B8.12, chat-1, lem-4, set-5, ZC506.1, aly-2, srh-34, Y102A5C.4, mfsd-13.1,
21ur-10754, che-6, 21ur-13331, fbxo-11.2, K08E7.8, R09B3.6, Y39H10B.2, F56D12.10, ints-9, ivd-1, spgt-1, bra-1, lmtr-3, pro-3, 21ur-13039, Y61A9LA.10, gex-3, vtip-1, H36N01.1, F33H12.1, nud-1, F02H6.72, slfl-4, F57A10.2, 21ur-5871,
21ur-3506, Y39G10AL.1, baf-1, F56G4.8, C02B4.3, cec-7, nduv-3, uso-1, Y39B6A.73, F28H1.4, T27A1.1, Y17G7B.8, F25H2.15, T10B10.4, sls-2.17, hsr-9, ZK896.3, F47F6.15, R07E4.3, rpl-36, Y116A8A.10, skr-18, sod-2, Y73B3A.1, syx-4,
T08B6.64, oac-7, dyb-1, C07A9.14, B0344.3, ZK154.t5, F45H7.10, F36D1.21, C24F3.7, 21ur-173, algn-6, sop-2, W02H5.2, hil-2, tbb-1, F30H5.4, trp-2, fcmt-1, D1044.13, R06B10.7, Y57G11C.1136, F22E5.17, gras-1, F09E5.18, hex-3,
W03D8.3, dpm-3, C33A12.3, Y54F10AR.2, C28G1.t4, tts-1, 21ur-5084, ZK354.3, hinf-1, spg-7, timm-23, D2021.5, lmtr-5, lit-1, M03C11.3, F32B5.9, 21ur-4027, nhr-228, pinn-1, mir-253, Y43F11A.6, fbxa-207, Y22D7AR.19, C18B12.9, R12C12.13,
pifk-1A, F29A7.6, hda-1, T04D3.t4, gcy-25, F45H7.11, mig-5, 21ur-10081, Y53G8B.t8, F14E5.2, Y54G2A.69, T21B10.3, hat-1, T04A8.17, smy-10, Y22D7AL.t3, 21ur-5237, zipt-11, allo-1, R03A10.8, T28D6.10, F16A11.7, T26E3.13, srbc-65, lmd-2,
F59F5.9, Y39A3CL.4, F55A11.11, emc-3, Y55F3AM.5, ctnb-1, nlp-81, coh-3, W09G10.t1, Y37D8A.16, intk-1, K08F4.3, gtnt-35, slc-25A51, F46B6.15, fkb-6, 21ur-14983, 21ur-14944, H28G03.9, F31D4.2, F15A8.10, F23D12.t1, hrde-4, nspg-8, Y105C5B.t3,
F56C11.5, nhr-105, srpa-68, Y54E2A.10, rbg-1, 21ur-9221, unc-25, K08F4.14, enu-3.6, sip-1, ttm-5, 21ur-3362, srx-100, F59B1.2, K06A5.2, mdt-22, F54F2.13, bir-1, 21ur-7009, mir-39, Y105C5B.1414, 21ur-13651, W02G9.t2, 21ur-2339, T26C11.10,
ran-5, Y47H9C.8, F22F1.t5, strm-1, C52E4.14, F39H2.3, Y71H2AM.t1, Y47D3A.32, tra-4, 21ur-8754, 21ur-14318, memb-2, athp-1, 21ur-11966, atp-5, 21ur-3495, mrpl-36, Y60A3A.t2, F18A11.7, sucl-2, F56B3.6, T06D8.17, Y37E11B.1, 21ur-2635, nxf-1,
sar-1, epc-1, erh-1, F59A1.17, F55A11.13, K06H7.2, dpy-9, irld-34, tsr-1, brc-1, Y97E10C.t1, F44E5.8, C17H12.32, 21ur-14816, F59D12.9, Y69A2AR.36, F27B3.7, 21ur-5553, Y18H1A.t1, ani-3, disl-2, rte-2, 21ur-10003, F31F7.5, F59A1.t1,
F13D11.13, etfb-1, 21ur-2353, denn-4, R03G8.3, M01F1.4, 21ur-2361, 21ur-10800, F54D12.9, R06C1.6, Y69A2AR.41, D1069.3, 21ur-5656, Y51H7BR.7, cnt-1, C17H11.4, lin-53, M117.6, acy-3, Y38E10A.t1, Y67H2A.2, 21ur-9216, such-1, 21ur-7891, M106.8,
ZK265.11, lin-9, 21ur-839, F38H4.16, linc-78, B0344.t2, fbxa-106, ncs-6, vps-32.1, W05B2.8, Y45F10D.7, ubql-1, ints-5, egl-30, 21ur-2547, 21ur-2017, npp-9, 21ur-3932, sup-5, Y48G1C.8, rnr-1, C27F2.9, ced-1, K07A9.6, F27C1.2,
hsp-4, copb-2, Y105E8B.15, F10G7.9, rpr-1, F58D5.2, 21ur-15409, dhhc-11, set-26, idhb-1, F54E12.2, itx-1, W05F2.7, Y49F6B.17, mut-15, rpl-6, Y17G7B.25, 21ur-964, 21ur-7896, H14E04.6, nol-58, mir-353, F38E1.6, T02G6.t1, C37H5.15,
T01B4.t1, W09C5.1, Y47D3A.31, cox-5B, haf-4, 21ur-12918, 21ur-15175, Y37A1B.t1, chd-7, 21ur-10063, emb-5, W09B6.4, oac-39, T19B4.8, mdh-2, mir-8186.2, Y68A4A.13, Y41D4A.6, syp-3, ima-3, nep-24, Y59A8B.36, Y69H2.7, F22F7.7, hrde-1,
F56F3.11, fubl-2, snr-4, 21ur-8158, K10H10.11, D1007.22, Y39B6A.72, F25H9.7, F44A2.t1, W05H5.2, M03A1.11, cft-1, cup-14, smcr-8, sig-7, T26C11.4, 21ur-8627, F54D12.18, Y59C2A.2, F43D2.9, T19C4.t1, B0454.21, cpt-2, Y43F8C.11, Y61A9LA.3,
R08D7.8, F22B3.19, nlp-79, nhr-193, C37A5.7, C04A11.t1, F40F8.11, Y48C3A.20, Y54G2A.t5, xnd-1, T08B2.4, ccm-3, K09H11.16, F28H6.9, 21ur-6632, K08A2.16, BE0003N10.t6, F02E9.3, R31.2, F08D12.12, M01E5.4, vps-8, Y48G1C.12, mes-4, 21ur-12346,
C45G7.9, BE0003N10.t4, Y48C3A.22, C16D9.10, mzt-1, E02C12.12, 21ur-5332, C05G5.8, 21ur-5333, lsm-5, tiar-1, str-48, Y113G7A.12, Y39B6A.t4, 21ur-4779, bath-40, Y22D7AL.7, Y116F11A.3, 21ur-3718, D2005.4, ptrn-1, 21ur-14704, H06A10.3, mir-4932, Y54E10BL.8,
T04C12.27, F53C3.6, col-48, M116.5, F44E7.17, sri-50, sru-46, tub-2, F35C11.11, trr-1, Y53C12A.8, ech-2, polk-1, fbxa-12, eif-2Bbeta, micu-1, srh-16, C03B1.16, 21ur-963, nova-1, T05C7.3, sls-2.2, sec-61.G, C45B11.8, F54D11.4,
amt-2, zfp-1, Y59A8B.38, snf-4, C03A3.t1, mir-2219, 21ur-4616, rae-1, Y17D7B.10, 21ur-12880, csb-1, C49C3.3, Y39B6A.71, F57G8.13, rfc-4, slrp-1, cdk-11.2, ech-4, C34B4.5, 21ur-11261, R11A5.6, C54E10.9, 21ur-12120, dna-2, sec-24.1,
ZC132.10, F22E5.13, Y119D3B.24, C06G1.8, K11H12.t1, rbr-2, R53.11, R10F2.6, 21ur-13390, C38D4.10, coh-4, R07H5.13, hpo-29, C51F7.3, clu-1, M163.12, W09C5.13, klp-16, F13A7.14, K08A2.9, gcy-35, asd-1, Y51H7BR.t1, T04C12.22, natc-1,
gly-4, vps-33.1, hcp-6, R11.t1, H09G03.3, saeg-1, F52H2.5, T28D6.13, ptpn-22, srh-274, erfa-3, dmsr-2, 21ur-2764, B0524.8, mir-354, 21ur-13268, pugs-4, T27A1.8, 21ur-2072, algn-14, ndk-1, 21ur-12496, 21ur-934, 21ur-3500, Y22D7AL.t5,
C43G2.t1, D2030.2, nosr-1, Y59C2A.3, T28C12.t1, T05A12.4, B0261.7, ZK632.11, F37C12.18, cogc-2, maoc-1, csc-1, fpn-1.3, gld-3, AH9.3, DL2.2, dnj-28, T21B4.t1, mir-8201, T24B8.22, 21ur-3201, dnj-13, sas-5, R03D7.2, F53C11.5,
T05H4.4, F53H4.4, tag-280, Y17D7B.11, agl-1, atg-3, zwl-1, 21ur-610, btbd-10, unc-34, Y55F3BR.6, W08G11.6, Y43F8C.5, C41H7.10, linc-44, rpt-1, daf-2, nipi-3, linc-18, C53D6.6, Y71A12B.18, hmg-1.2, ekl-1, C24H11.13, Y24D9B.1,
T27A1.9, F54D10.5, 21ur-12756, B0399.t10, ugt-64, 21ur-1116, 21ur-10877, 21ur-10855, phf-14, unc-103, F11A10.9, T07H6.t2, ddx-35, 21ur-11280, 21ur-3937, nhr-80, C08E8.8, lin-49, 21ur-1387, mboa-7, atp-1, Y38A10A.8, col-8, acdh-12, his-42,
F42A10.5, ndua-13, 21ur-7809, Y55D5A.4, 21ur-6742, eif-2beta, ubxn-3, 21ur-12859, Y51A2D.13, nrde-2, C16C8.5, F29B9.11, rol-8, cul-3, twf-2, sri-56, K08A2.12, ppm-1.A, ubc-7, K08D10.13, wapl-1, T07D3.4, W04D2.7, epg-6, Y106G6D.8,
F13D12.5, Y71D11A.7, 21ur-7876, Y59A8B.37, prmt-1, R148.t4, hsp-60, phaf-1, F36D1.20, T24D8.10, ska-3, C45G7.10, ama-1, Y41E3.458, F58B3.6, C37H5.5, har-1, rpb-6, C30F12.4, ulp-3, F56H6.4, eif-3.E, C39F7.5, bbs-4, 21ur-3472,
mter-4, F25B4.3, 21ur-1853, Y77E11A.12, Y39B6A.80, pck-2, F17E5.2, W09D6.t2, C01B10.9, cox-4, C17G1.9, Y18H1A.11, R144.16, hsd-2, M01E10.5, C54E10.t2, Y53F4B.61, 21ur-6693, Y22D7AL.t6, ZK678.t1, VW02B12L.t1, 21ur-9810, C03H5.3, Y49E10.7, C42D4.17,
sru-47, ZK809.11, rps-18, sec-61.A, T23F1.t2, idhg-1, 21ur-15558, 21ur-5520, mtg-1, D2024.4, F43G9.8, 21ur-8796, W03C9.5, K02A4.t1, T10B10.11, 21ur-13861, C46G7.111, R11B5.3, Y69A2AR.19, Y39B6A.29, Y67D2.t2, nhr-119, ZK228.t1, 21ur-2966, C14B4.2,
srw-129, asm-3, C39E9.12, rsl-24D1, glo-4, C04A2.16, ZK370.10, R148.t2, F56A8.3, F22F1.9, mir-5549, ccz-1, dnj-15, F54D8.7, R09A1.6, 21ur-5218, lrk-1, 21ur-7375, 21ur-1831, 21ur-13489, F54F11.6, C27C12.4, 21ur-11712, Y55D5A.8, F15G9.t2,
Y53G8AR.1, tag-281, K12H6.10, Y92H12BR.3, adal-1, 21ur-4281, C18E9.5, K01A2.12, F28F8.7, syd-2, hacl-1, madd-3, T13C5.6, D1046.t1, C13A10.4, unc-115, 21ur-8615, mmab-1, B0399.t1, vha-15, 21ur-13227, C36E6.2, Y53F4B.9, Y105C5A.15, C52B9.4,
mask-1, LLC1.121, ddp-1, Y81G3A.1, T22C1.1, srw-115, ntl-2.1, arrd-21, 21ur-15588, F52E10.t1, C37C3.2, ppm-2, 21ur-15671, T26G10.1, mpc-1, gst-27, F08H9.11, ZK380.t2, txbp-3, coa-1, 21ur-14428, kbp-5, Y34B4A.7, otpl-1, F22B5.6,
atp-3, C54G6.3, nrde-4, 21ur-10581, Y51H4A.t4, srlf-29, T04B8.1, 21ur-7988, vps-50, nefr-1, sco-1, smy-9, pdxk-1, riok-2, 21ur-2834, 21ur-7991, 21ur-7887, T06C12.16, citk-2, pvf-1, mans-1, 21ur-8970, 21ur-14659, R07E4.5, M01G5.1,
B0523.6, rtfo-1, 21ur-7285, Y47G6A.14, 21ur-2871, C08D8.3, 21ur-12181, Y55F3BL.6, 21ur-6151, 21ur-10153, 21ur-4901, ndub-8, C01B10.48, num-1, 21ur-11175, K08F11.7, R151.11, C45G7.13, K06A4.13, C46C2.8, cmk-1, Y4C6B.1, C53C7.t2, duo-3, W09G10.t2,
F02D10.12, cpg-1, imp-1, R08C7.18, eat-5, 21ur-1081, ogt-1, K03D3.14, 21ur-2166, sru-41, mir-65, ZK829.13, cdc-14, F53G2.3, nhx-5, 21ur-14027, H06I04.6, C08F8.14, F10D7.5, rbm-3.2, srbc-24, nep-26, let-92, Y39B6A.83, ZK484.10,
npp-18, Y39G10AR.26, str-93, 21ur-3322, Y113G7A.t2, irld-1, dsl-3, pho-12, F22F1.t6, pbrm-1, Y51A2B.t2, Y108F1.1, hrpa-1, nbet-1, spc-1, polh-1, mtm-9, 21ur-14128, eya-1, F53F4.15, dbd-9, F42A10.12, ZK909.3, 21ur-9853, Y37F4.t2,
srp-7, trpp-1, F53H1.4, fbxb-75, his-62, M01G5.10, 21ur-8953, farl-11, ippk-1, maea-1, dph-3, Y57G11C.51, E02H9.4, C06E1.13, rpl-31, F09G2.14, col-52, snr-6, C04A2.t1, nucb-1, rom-1, clc-26, dnj-22, hint-3, H14E04.8,
F22D6.9, F41H10.5, 21ur-4075, nhl-3, AH10.2, F15G9.8, kgb-1, 21ur-2985, uncp-18, akap-1, ntl-11, aip-1, mir-56, F38E11.14, F40F9.14, trap-3, rde-3, tre-1, 21ur-792, W01D2.3, acdh-11, met-1, T07D4.7, nhr-277, 21ur-15330,
rps-23, acs-4, mir-8206, cin-4, linc-92, 21ur-6438, 21ur-10618, his-59, F07C6.4, F09A5.11, 21ur-6347, usp-3, irld-49, rad-23, Y39B6A.43, mir-51, pccb-1, elmd-1, F54C9.12, F19D8.2, F56G4.6, icp-1, xbx-4, lin-28, adss-1,
F58D5.t1, C44B7.11, T28D9.4, F01D5.5, snrp-3, C32D5.8, F54D12.t2, 21ur-11756, 21ur-15464, F57B1.8, tdpt-1, spat-2, K09C6.6, C05D2.17, ani-1, R06B10.8, 21ur-12086, pid-2, K04C2.t3, ile-1, 21ur-9212, symk-1, gcy-11, swsn-7, M7.15,
his-64, ZK377.13, btf-1, kup-1, hrpk-1, sol-2, T19C4.16, 21ur-14024, H13N06.7, cbp-1, 21ur-4291, Y39G10AL.6, spt-4, Y53G8B.t4, B0205.5, mrps-17, Y43D4A.t1, hach-1, T25D1.t1, C34D10.1, akir-1, rund-1, Y73F8A.37, scpl-3, Y39B6A.82,
col-45, 21ur-7450, ZK593.13, 21ur-1575, F35F11.3, C18A11.t2, Y49G5B.5, dpy-22, nhl-2, W06B11.7, mrps-7, snr-3, bca-2, C24G6.8, col-111, B0244.10, C24D10.47, dpy-1, 21ur-11544, srlf-7, 21ur-5334, ifet-1, wdr-46, dsb-1, F02E11.t1,
hcp-1, nhr-141, F53A3.5, 21ur-2843, ZK816.9, npp-3, rps-27, mir-8196.1, mir-4936, gon-4, mdt-1.2, egli-1, cit-1.2, asna-2, hda-6, C34C12.8, Y38F2AL.10, vha-3, F59C12.t2, rde-10, nuaf-1, W02H5.8, ubc-12, ung-1, Y39B6A.t3,
C49C3.15, clec-125, 21ur-4225, Y15E3A.8, unc-49, snb-1, lsy-12, lhgd-1, F25H8.2, rpt-2, rpt-4, mrpl-39, F54E7.11, C25F9.t1, 21ur-10547, ncs-2, Y54F10AL.1, 21ur-12675, bop-1, B0250.17, rpl-37A, 21ur-404, 21ur-11709, smr-1, D1044.4,
sek-3, hphd-1, C54E4.6, Y37E3.20, F48E8.8, C37C3.16, twk-46, prp-21, 21ur-14241, C36A4.12, rad-54.L2, F11A5.14, R10F2.7, ecps-1, moag-4, K03H6.10, ubc-9, fipp-1, Y23H5A.8, sym-3, bag-1, fubl-3, F56A8.9, H06I04.9, ztf-3,
dao-5, Y37E11AL.3, Y41C4A.23, R11.t3, ZK265.10, C54G6.6, ant-1.1, Y49F6C.6, mir-37, 21ur-8789, F02C12.3, pst-1, adk-1, T13B5.10, F32D1.3, taf-12, 21ur-14667, C11E4.t1, F36H9.4, Y69H2.10, srr-10, R53.9, his-63, F54C9.17, idhg-2,
enpl-1, T21B4.18, Y57G11C.43, 21ur-12750, Y53C10A.20, fld-1, sri-32, F59E12.14, lin-65, C06B8.t3, M176.14, 21ur-9513, rps-21, C24H12.4, rpl-18, F57C2.5, 21ur-12719, F32E10.10, 21ur-13133, lin-4, nssp-12, F57F5.t1, T08D2.9, 21ur-5046, Y53F4B.11,
21ur-13102, knl-1, teg-1, irld-50, cnnm-2, lea-1, Y41E3.22, nsph-1.2, Y73F8A.12, ephx-1, ZK563.t1, fbxa-123, B0399.t14, spe-48, rpl-7A, mrpl-12, Y57G7A.1, F43E2.12, C41H7.2, 21ur-559, H25P19.1, W09C3.3, Y71A12B.22, algn-5, anr-54,
gtnt-31, C42C1.9, T26H2.13, npp-25, Y67D2.9, F43C11.6, W09G3.15, fbxa-99, F36A4.5, 21ur-11809, dhs-25, K07C10.2, cts-1, icpp-55, 21ur-4490, T05E12.8, ttc-4, phm-2, 21ur-7131, D2021.6, idh-1, B0399.t6, gst-18, Y53F4B.55, epg-4,
T06H11.t2, ncap-1, F25G6.19, 21ur-12419, rps-29, K04F10.3, Y43F8C.27, Y41D4B.29, F13H8.8, Y67D2.10, R12C12.8, gmn-1, Y113G7B.t2, B0511.19, K02C4.7, Y39A3CL.8, cku-80, ceh-62, dpy-27, eif-3.H, fbxa-211, Y82E9BR.29, ZC434.4, F59C6.19, arf-6,
W05H7.1, T22A3.t1, Y41G9A.16, dcn-1, mrrf-1, sas-4, taf-6.1, 21ur-1509, lrg-1, frg-1, ubc-19, ent-6, rpb-3, vha-16, H04D03.2, gsox-1, 21ur-3409, F29A7.3, 21ur-3610, npp-6, 21ur-5470, ndua-8, dnj-29, F26F4.14, 21ur-1645,
copd-1, F10C1.t1, C50A2.t1, srx-12, Y69A2AR.t2, W02A2.8, F55G7.t2, W09G3.13, F56B3.15, 21ur-1218, math-45, F17B5.10, 21ur-1297, F22F7.8, 21ur-8405, eif-2Balpha, F22F7.2, F54F12.2, F44B9.8, F54A3.9, calu-1, 21ur-8768, 21ur-6683, Y92H12BR.2, emr-1,
Y82E9BR.19, hlh-30, cyc-2.1, Y53C10A.21, hxk-3, hpo-9, 21ur-3163, 21ur-8747, zyx-1, metl-6, C04A2.11, E02D9.1, rhgf-3, anr-3, T12G3.4, agef-1, larp-1, F53G12.16, F18C5.t1, nhr-256, try-3, C01F6.15, Y37A1B.334, tofu-7, T10B10.t1,
mrpr-1, par-2, gpap-1, Y47D3A.1, E01A2.9, dohh-1, H10E21.1, Y7A5A.13, ari-1.4, rbm-7, T13H2.9, fbxa-101, Y105C5A.25, 21ur-11634, Y54E5A.2, let-607, F33C8.9, M01E5.t1, Y74C9A.6, nep-3, uba-5, 21ur-8623, spds-1, 21ur-14510, ZK622.t1,
Y54G2A.62, linc-91, 21ur-9016, K08D10.5, F02D10.11, ztf-17, exos-8, tbc-1, ncs-5, popl-1, bet-2, clec-84, cec-2, mdt-18, rgs-5, C09E7.4, K04C2.11, 21ur-3484, F56C11.7, clic-1, gbas-1, piit-1, C47G2.4, C53A5.13, F54A3.5,
Y59A8B.21, C05G5.7, Y17G7A.3, 21ur-7165, rpn-9, ZC15.11, ears-2, C13G3.8, nhr-85, hmg-20, F09E10.14, clec-195, Y105C5A.1284, C53C7.t1, gba-1, Y51H7BR.10, F01D5.7, ZK593.14, C01G10.7, Y76B12C.6, rsp-8, Y105C5B.1416, gtf-2E2, 21ur-6924, W10G11.23,
fbxa-140, myrf-1, Y43F8C.26, snx-1, T25D1.3, mtx-1, ZK973.1, Y69H2.28, 21ur-5152, Y7A5A.15, F19H8.6, srh-87, Y60A3A.32, ceh-100, F10E9.4, ints-8, rnp-6, Y67A10A.11, lin-7, C10G11.12, D1005.10, F59C12.10, K02D10.8, islo-1, atf-6,
T19A6.1, C45G9.2, nlp-25, Y95D11A.t1, C02C6.9, thoc-7, C15F1.15, usp-48, glr-6, gldc-1, R08C7.19, apa-2, mrpl-28, wht-3, 21ur-10205, T23F6.3, spk-1, C25A1.16, srw-81, spd-1, Y82E9BR.27, 21ur-6461, lin-56, Y37A1B.332, K07A3.5,
F19B6.3, Y37F4.7, F38G1.t1, 21ur-4534, 21ur-7925, Y51A2B.12, Y82E9BR.26, trm-2A, dnj-12, C14F11.14, npp-7, ftt-2, R13G10.5, Y61B8A.6, Y53G8B.t7, ZK287.7, vps-15, F42A10.t1, fbxb-85, 21ur-9571, T10B5.13, sphk-1, Y48G8AR.7, F53A2.3, 21ur-9818,
aass-1, nep-18, 21ur-5791, K07C5.3, rps-17, hsp-1, H40L08.4, slc-25A21, ccf-1, mrps-35, aipl-1, F25G6.9, 21ur-9650, Y48G8AL.17, erp-44.1, C30D11.2, K08F11.8, M04D5.4, Y47C4A.2, W09C5.15, C18D11.3, ksr-2, C04A2.9, mec-19, btb-14,
C05C10.5, 21ur-6650, F41D9.t3, F57G12.1, lpd-6, dot-1.1, Y48A6C.8, hil-4, eel-1, Y55F3BR.17, B0564.2, rab-5, R09A1.3, 21ur-11355, set-4, R53.5, W03B1.17, strt-10, Y54E10A.10, rpl-10L, duo-1, mir-35, icd-2, bpnt-1, F35F11.4,
M02F4.t1, 21ur-7143, Y53H1C.6, F52C9.10, Y39B6A.77, C54E4.8, T28F4.1, haf-3, W05H5.10, Y45G12B.2, F21H7.16, C26F1.14, F42H10.14, sup-24, znf-598, C56C10.15, 21ur-14296, cdk-5, nog-1, tag-340, elof-1, F37D6.3, T05B9.1, 21ur-4006, dnsn-1,
C47D12.2, 21ur-6852, Y39A1A.29, rab-6.1, C44E4.10, Y69A2AR.43, sup-39, F12D9.2, gei-17, R10E4.1, F08F3.8, K08H10.13, dhhc-14, M01E10.t1, K07C10.6, W02H5.17, F38H4.15, 21ur-1233, F22E5.6, srh-178, 21ur-7935, C37H5.16, ZK1321.4, ZK154.t4, F54C4.6,
fbxb-38, C42C1.3, 21ur-16, ubl-5, lrpr-1, mppe-1, F57G8.t3, K02E7.t1, smu-2, srj-51, che-14, C16C8.16, dpy-30, Y7A9D.t3, rsd-2, Y39A3CL.10, H06A10.t1, 21ur-1453, Y67A10A.14, C53B7.8, ubxn-2, 21ur-4666, 21ur-10649, trap-1, C05D2.16,
21ur-10929, 21ur-12468, cyl-1, F44E2.9, praf-3, 21ur-12119, F29C4.9, C52E2.2, K08D9.9, ZK899.1, H08J11.11, F02E11.7, F32A5.8, asb-2, K09H11.9, hip-1, F28H6.7, pif-1, F01G12.t1, aagr-3, exos-9, C16B8.t3, zfp-3, Y38E10A.t3, Y37E3.22,
Y87G2A.18, Y110A2AR.1, F39D8.3, rpl-9, srx-11, irld-57, K08C9.1, 21ur-6862, F01G12.15, cpn-1, cpr-6, 21ur-5506, rpn-11, rif-1.1, pkhm-2, H06I04.8, W03A5.2, prde-1, 21ur-13249, set-2, pigb-1, 21ur-7955, Y48G8AL.13, cyn-4, C37A2.8,
21ur-10970, ctf-4, F29C4.t1, K02C4.2, Y59E1B.5, rme-4, 21ur-9493, Y71F9B.21, 21ur-4063, let-70, F44E5.4, mir-2218.1, edc-4, F28F8.9, oma-2, 21ur-12499, Y71G12B.22, lron-10, F27E11.6, ZK632.10, ire-1, meic-1, W06A7.4, Y51H7C.40, taf-8,
pde-12, Y55B1BR.6, 21ur-6884, rab-1, F22E12.10, 21ur-12537, 21ur-4455, cpf-2, kcnl-1, 21ur-4096, bmy-1, Y73B6BL.t1, C09B7.7, rab-11.1, rpb-7, linc-27, Y37B11A.8, Y38H8A.12, slc-17.6, F14B4.t1, mrps-24, C08E8.12, Y49G5B.2, F44E7.3, Y73B6BL.283,
C17H12.2, tars-1, mir-8208, gon-14, pho-9, Y53C10A.1, 21ur-6922, C30F2.6, hecw-1, npr-23, dlhd-1, F32D8.5, R08C7.17, rpl-35A, 21ur-2080, F35H8.4, attf-6, C26B2.7, C05G6.t1, F27E11.t1, Y7A9D.t2, klp-12, 21ur-5629, 21ur-14338, F54F11.1,
knl-3, rpb-12, lpd-9, K04G7.1, R186.3, tmbi-4, 21ur-10266, mrps-10, let-7, R53.4, rps-20, ZK154.5, 21ur-12672, hxk-2, exoc-8, nhr-96, ZK783.8, C34C12.7, gvd-1, krr-1, fbxa-145, phf-15, 21ur-10079, Y59A8B.t6, fbxa-219,
K09C8.t1, T02E1.2, mdf-2, sir-2.2, Y39B6A.37, Y59A8B.t3, snx-13, 21ur-14334, 21ur-12024, unc-14, F54C4.5, W03C9.t1, W07G1.9, F54C4.7, 21ur-13582, C18A11.13, K11E4.9, prdh-1, 21ur-15493, C45G9.11, 21ur-2438, K07D4.5, C41C4.11, coa-5, F17C11.15,
bcl-7, nex-1, hgap-1, cyp-25A4, 21ur-2127, 21ur-7899, Y53H1C.3, C10C6.8, cdt-1, vha-12, scyl-1, Y51H7D.2, T09B4.t1, M70.5, 21ur-9220, F58F12.1, K12G11.12, ima-2, mib-1, DL2.1, C25D7.16, Y59A8B.t2, taf-6.2, ZK973.11, Y44A6D.5,
aakb-2, C06B8.7, F12F6.20, M88.10, spe-38, 21ur-859, Y49G5B.4, linc-1, C54E4.4, eif-3.C, mpdu-1, F36D1.9, R166.11, gldi-1, fbxa-76, csn-1, scc-1, F49C5.t2, ZK637.6, nfx-1, Y65B4BR.10, vpr-1, sea-2, W01G7.4, mihp-1,
tofu-1, C09B7.2, Y57G11B.4, C47E8.4, B0348.10, ddx-46, Y38F2AL.11, 21ur-1607, F20D1.15, rad-51, F38A1.17, Y75B12B.11, sluh-7, gclm-1, Y26G10.6, enu-3.2, ncl-1, Y75B8A.7, bath-38, F11A6.13, ZK1290.5, 21ur-10927, F56F3.t1, F11A6.11, F58D5.6,
attf-3, C35E7.9, ppm-1.H, K02A6.3, lgg-3, R02F2.1, ZC155.4, vab-10, F52D10.7, Y25C1A.8, uda-1, K11H12.12, Y92C3A.t3, did-2, C11D2.4, linc-50, apm-3, F53E10.1, 21ur-15245, mltn-2, atg-10, 21ur-10222, pnpt-1, sac-2, T26A8.6,
21ur-3417, slc-25A32, ZK994.t2, F25G6.16, Y48C3A.25, Y65A5A.t2, Y53G8AL.4, C07H6.2, 21ur-2289, C16D9.13, sna-3, F59A1.t8, ugt-63, W04A4.7, dnc-2, rpl-14, T10E9.8, W03C9.8, M03D4.78, tin-9.1, 21ur-6715, C54E10.1, W09D10.5, gpb-2, F19B10.14,
sbt-1, tcl-2, mir-55, T09F3.4, T14G11.1, bmk-1, T26H2.16, rbm-39, abcf-3, atx-3, 21ur-1108, K06A4.t1, acin-1, Y65B4A.8, pfd-5, K02B9.9, ddx-15, 21ur-8898, Y55F3BR.13, T06A1.6, C41D11.3, 21ur-6581, asg-2, acer-1, sor-3,
smu-1, pei-2, oxy-5, Y75B8A.18, uba-2, garr-1, 21ur-5026, pals-18, pqn-51, BE0003N10.6, ceh-83, C33G3.12, F38E11.9, WBGene00019201, atx-2, srw-23, orc-5, nhr-170, Y37A1B.337, T07D10.12, 21ur-7773, taf-11.3, F44E7.9, dyn-1, 21ur-6369,
dkc-1, F47F6.13, 21ur-2717, Y37H2A.16, Y6B3B.13, sms-2, Y34B4A.15, 21ur-13636, mak-2, cgp-1, wrm-1, mnat-1, nap-1, syp-2, F59A1.t2, B0399.t11, F22F7.12, tmed-10, sec-16A.2, hpo-32, 21ur-4091, zoo-1, glam-3, pars-1, 21ur-5706,
tba-2, 21ur-1098, hrpu-2, fbxb-7, F53G12.12, 21ur-6787, F58H7.9, M03A1.t1, ergi-3, fbxc-44, npp-14, lelo-2, F43G9.21, 21ur-7254, exos-4.1, Y73B3A.28, F43E2.11, mrpl-47, lec-1, K07C5.2, Y67D8C.9, tin-9.2, T03G6.t1, 21ur-420, Y71G12A.4,
F20D12.10, ZK380.t1, F33G12.t1, popl-4, mics-1, his-32, col-40, T28B4.t1, Y48G9A.7, hel-1, 21ur-8200, aps-3, Y105E8B.7, T10B9.12, Y111B2A.2, 21ur-9537, Y23H5A.9, W02D3.4, daf-14, 21ur-5112, C24G6.12, R148.3, dyf-3, F16B12.6, M106.6,
Y116A8C.9, 21ur-15012, E04F6.17, rpl-3, F09E5.3, D1044.11, C26C6.12, Y67D2.t4, syf-2, kbp-4, F45H7.t1, mecr-2, C43D7.14, tim-1, F01D5.8, Y38E10A.22, nstp-10, mir-4937, ZC8.6, F25D7.11, Y7A9D.65, ints-4, F47G4.11, clec-205, kel-1,
B0348.9, nhr-40, T22B7.14, Y51A2D.32, F08G2.9, rsr-1, W09G10.t3, F21A9.2, pqn-41, R106.8, H17B01.t1, mpc-2, 21ur-123, mfsc-1, tag-322, F58D5.10, E02H1.1, ZK994.11, nlp-36, C45H4.t1, F54H12.9, F31F7.6, mca-3, 21ur-15398, F36H1.17,
R12C12.6, F47B7.10, F36A2.9, F59C12.11, ZK678.3, pbs-1, puf-10, 21ur-8150, C37A5.14, Y51H7C.8, Y92H12A.t1, F56D12.t4, F58G1.2, F26H9.5, srh-170, Y57A10B.t1, 21ur-10014, 21ur-11219, F22E5.19, C23H5.15, mdt-9, 21ur-7280, Y54E2A.7, W05B2.2, znf-207,
rps-8, C17H12.35, 21ur-4914, swsn-3, hpa-1, F54D12.15, 21ur-15526, B0511.16, F08A8.8, C34E10.10, vps-4, mtcu-2, C32D5.11, nop-1, M02H5.8, fbxa-24, Y53G8B.t1, F54A3.10, fbxa-146, tram-1, cls-2, pqn-80, C17G10.14, pas-4, asg-1,
Y119D3B.25, Y17D7B.7, Y73F8A.1165, F11A6.5, eif-1, Y73F8A.13, F21A3.11, F13H8.2, pstk-1, vps-25, ZC443.3, Y37D8A.28, smgl-2, H09I01.4, vha-17, T28B11.18, tbg-1, T10E9.2, imp-2, gei-14, aars-1, B0334.17, Y41C4A.9, hrpf-1, 21ur-15683,
21ur-10433, Y39G8C.11, acs-19, F33E11.3, nhr-79, F48A11.4, Y7A5A.16, T06A10.106, Y51H7BR.9, 21ur-1261, alg-5, F54D12.13, 21ur-10231, E01B7.2, lelo-4, ppfr-1, K11E4.7, emb-4, R02D3.8, F58H7.10, F36H1.13, dml-1, BE0003N10.t2, sre-40, plx-1,
mir-8196.2, htz-1, F44E5.6, F56F10.1, 21ur-11680, Y67H2A.10, K10C3.13, 21ur-6793, 21ur-13910, Y55F3BR.15, reps-1, T22A3.13, mksr-2, haf-6, R05D7.6, Y37H2A.7, C16C10.4, B0344.5, sti-1, E03E2.t3, F58A3.6, 21ur-1602, C06A1.4, rpa-1, 21ur-8961,
tsr-2, F48G7.4, R03G5.6, 21ur-12041, F22G12.t1, ran-4, F21F3.4, cku-70, Y67D2.5, gldi-9, vig-1, K11H3.4, nxt-1, 21ur-8844, F59A7.8, R10E11.10, sls-2.8, Y53G8B.t6, sec-61.B, eak-3, C14A6.5, 21ur-13955, ZK970.11, 21ur-3995, WBGene00012691,
F57B10.17, C01G8.1, eif-2A, 21ur-12798, K01G5.11, Y47G6A.33, Y18D10A.29, set-16, C13G3.6, grh-1, hsp-90, ZK809.5, fbxa-90, Y49F6B.14, W08E12.6, 21ur-11529, F11A6.7, C37A5.11, C31E10.6, nhr-48, prcc-1, Y53F4B.60, R11B5.t2, grl-13, C05B10.20,
Y71F9B.2, 21ur-9979, Y49F6B.2, 21ur-2095, Y59C2A.1, T10B5.4, 21ur-4127, C49C8.3, hrpl-1, Y59E1B.t2, ipla-2, Y41C4A.31, 21ur-13055, H11E01.2, Y39B6A.t10, srh-128, Y49A3A.4, ints-2, Y39H10A.9, Y51H7C.39, Y39B6A.18, linc-108, atm-1, Y55F3BR.14, C14C6.5,
B0019.2, lin-42, F09C8.2, Y69A2AR.39, K08B12.6, fbxa-77, tufm-1, 21ur-4612, W04B5.5, nhr-54, T04C12.29, ceh-92, C07H6.9, T24B8.7, his-72, nhr-239, srh-236, F01D5.14, K02A4.t2, Y48G10A.2, F52E10.7, Y113G7A.t5, R107.5, 21ur-12992, R11D1.2,
aps-2, Y87G2A.1, R148.t3, Y105E8A.20, Y53F4B.47, Y54H5A.5, eor-1, T23F2.11, 21ur-9066, srh-86, H32C10.1, F46G11.t1, 21ur-15572, C06B8.13, 21ur-422, F41H10.4, F19B2.12, Y54E5A.8, clp-4, Y37E3.29, Y71H2B.4, mif-1, F28C10.3, Y55F3BR.19, 21ur-3972,
21ur-5076, F07E5.5, ZK897.2, W09G3.12, fath-1, F42A10.t2, vps-51, F52E10.t5, 21ur-769, Y71A12B.30, clec-99, C02D4.t1, T02E1.9, C09H10.13, F54D5.22, C36B1.16, cox-6A, cap-1, cids-2, Y18D10A.4, Y39B6A.t7, jtr-1, Y113G7A.t4, Y41C4A.11, bli-6,
Y54G11A.1, 21ur-8340, Y69H2.20, dcap-2, sfxn-1.4, Y41C4A.21, zyg-1, C38C6.t1, B0344.t1, nhr-180, C06A6.14, arrd-19, arrd-14, akap-17A, 21ur-9988, hyl-1, srh-2, K11D2.4, srpr-2.1, F17H10.1, gex-4, ccch-3, rpn-12, gpb-1, B0454.5,
F46G11.19, Y24F12A.1, mpz-5, F08G12.3, 21ur-11676, pbs-2, 21ur-3608, Y38F2AL.8, linc-16, 21ur-1756, urm-1, Y22D7AL.17, T11G6.3, ZK643.5, C16H3.t1, srh-36, Y116A8C.30, T26H2.14, C17H12.36, col-71, B0511.17, Y37E11AM.2, 21ur-1888, 21ur-4166, cdc-48.1,
W08E3.4, B0334.12, 21ur-9015, Y49F6B.8, ubxn-1, W03C9.9, let-99, C10C5.9, C25F9.t2, C42D8.t1, Y116A8C.468, C46C2.12, cul-4, F52H2.9, his-6, glr-7, 21ur-15060, C06B8.14, grsp-1, dnc-3, Y25C1A.t2, Y17G9B.2, Y47H9A.2, tdrd-3, 21ur-4698,
21ur-4775, usp28, 21ur-8112, 21ur-12464, rpl-11.2, Y104H12D.5, C03A3.8, B0361.11, arx-3, Y53H1C.10, efhd-1, nra-2, mdl-1, sym-4, cel-1, C16C8.24, wve-1, wshc-4, his-68, C18D4.6, C16C8.11, ppk-3, K08C9.9, Y71F9AL.19, 21ur-8492,
F49C5.t4, K12H6.14, Y53C12B.1, 21ur-4931, Y50D4C.9, F58D5.9, B0303.4, D2096.14, K05F1.6, nurf-1, 21ur-6278, Y71F9B.6, F42G8.16, Y73F8A.15, rpsa-1, ZK795.2, seip-1, Y37E11C.3, gsp-2, Y53H1C.7, Y37E3.27, ZK154.4, act-1, phip-1, 21ur-4023,
ciao-1, cct-7, C02F5.10, jmjc-1, cpna-3, 21ur-2555, Y55F3AM.21, ZK994.t1, C09H10.12, Y43F8C.18, skr-19, Y113G7A.t1, ostf-4, Y59A8B.24, 21ur-4341, nspc-17, adpr-1, C34C12.2, gei-1, pqn-42, metl-1, nuo-3, B0212.3, T04D3.5, 21ur-14026,
ttr-15, 21ur-12408, smc-5, C54E4.10, F47G4.9, mir-1831, anat-1, rncs-1, 21ur-4760, 21ur-11526, fbxb-112, B0457.14, R12G8.4, pkg-2, Y77E11A.16, C52E4.8, C09H10.5, rsp-1, ints-1, ceh-38, B0524.6, F44B9.11, Y73B3A.27, Y39G10AR.24, 21ur-9958,
acl-8, T23F1.8, srt-42, nssp-72, F59A1.t6, C46F11.6, mrpl-1, C24H11.2, 21ur-12557, M03F4.13, set-29, bath-1, Y53H1A.2, oac-52, mob-3, prom-1, dmd-3, ceh-74, mcm-3, WBGene00015973, 21ur-7860, Y71F9AR.2, 21ur-13806, H14E04.2, rps-3,
21ur-10155, atad-3, pafo-1, ZC581.14, vha-9, cept-2, T01G6.1, 21ur-4782, qars-1, Y110A2AL.t2, Y43F8A.8, ipla-6, tftc-1, Y71G12B.13, lin-5, Y39E4B.6, ins-39, F42C5.12, 21ur-2711, cgt-3, BE0003N10.t3, C06A1.9, fbxa-193, T19C3.11, T28B4.14,
his-7, F12F6.14, srw-128, klp-18
